Organism: Candida dubliniensis CD36
Source: Gene Ontology annotations
Aspect: biological process
Evidence codes: IEA electronic annotation

Genes annotated directly: acts upstream of or within, IEA (7):
HHT21, HHT2, CD36_07690, CD36_82450, CD36_22760, BDF1, CD36_05420

GO term: heterochromatin boundary formation
A process that forms a boundary that limits the spreading of heterochromatin along a chromosome.
Identifier: GO:0033696
Synonyms: regulation of extent of heterochromatin formation
Parent terms: is a heterochromatin organization; part of heterochromatin formation
